Organism: Homo sapiens
Source: ChEA3 tissue library, adipose
Content: genes co-expressed with the factor in samples of this tissue

Co-expressed genes (300):
ZNF844, SFXN2, ZNF766, LINC02210, TPM3P9, CHRNA7, CEP89, GNRHR2, MORC4, NME7, MCF2L2, ZNF774, RASEF, DPPA4, ATXN3, C2CD3, ATP9B, MIPOL1, PGM5P2, FRK, MCM8, AL023806.1, FTO, ACBD7, RPAP2,
WDPCP, KIAA1328, FAM241A, CA5A, SLC35E3, FAM227A, OR7D2, KCNA7, NOS1, ZNF556, ANKRD36BP2, KPNA5, CFAP74, RP5-1000K24.2, TMEM45A, UNC80, ZNF665, SLC27A5, BLOC1S6, WFDC1, SULT1B1, GPR82, RGPD8, NEDD4, FSIP2,
ASTN2, SLC28A2, FAM228B, CFAP92, TBC1D8B, NIBAN3, LRRK1, PTGES3L, ATAD3C, OLA1P3, LRRC57, ORC4, ADAMTSL3, RNFT2, ZNF713, C15orf40, PDE6A, CFAP54, MYT1L, CYP4F8, HELB, ZNF253, SULT2A1, IYD, ZKSCAN3,
ZNF490, RHBG, CYSLTR1, RP11-231P20.2, C4orf36, TCF23, CRX, BCAS4, TMEM212, ADGRF1, HMGB1P39, ZNF554, ABHD12B, AC016712.1, ZNF716, RP11-153M7.3, MAST1, SPIRE2, SH2D3A, SLC26A8, FUT2, CFAP251, C2orf81, CYP4F11, MAB21L3,
TNFRSF9, GSG1, RP11-624J6.2, PCDH11X, MAS1, CATSPERG, UTS2B, SFTPB, CCDC125, HAP1, DPY19L2P2, TSPAN10, SFT2D2, LIN28A, KIF6, PCDHA9, HRG, HAMP, CYP3A5, OPRD1, SPINK9, OPHN1, POU2AF1, LINC02898, ZNF793,
TMEM182, NPAP1, PAAF1, NCMAP, AL356289.1, MACROD2, HTN3, PCDH11Y, PACRGL, DUOX1, ATP10B, DCDC1, P2RX5-TAX1BP3, STK33, PLEKHD1, ZNF620, RP11-526A4.1, DAND5, HHLA1, RP11-10O17.1, TERB1, C12orf76, MTCO1P1, TEX9, AC110926.4,
ZNF519, CFAP97D1, SCGB3A2, CHST6, USP8, RP11-58E21.1, RP11-566K19.12, NOPCHAP1, EYA3, MOBP, MTCO1P25, PRR19, CNKSR3, STRC, GABRP, SLC6A20, SLC13A5, CCDC122, ZNF660, FGF23, REXO1L1P, TBC1D32, RP11-169L17.3, TTC39A, SLC44A3-AS1,
ZNF670-ZNF695, RP11-455G16.1, FBXL18, ZFP42, GNG4, CHRNB4, L2HGDH, IGHVII-30-43, MROH7, ZC3H11D, AP005901.1, CYB5R5, CTB-134H23.3, ZNF44, CTD-2311M21.2, CALB1, ALOX12P2, ADAM3A, GADL1, CEACAM22P, C4BPB, ADGRD2, PATE4, SVOP, PDE4C,
PCSK5, KCNJ6, LRTOMT, MDS2, VPS13B, SLC60A2, STMND1, NR1I3, KYNU, BCL2L15, MAP3K15, SGSM1, ALG11, HHLA2, PEX26, SLC19A4P, C13orf42, INTU, CASP14, MTRFR, KIAA2012, TESPA1, FAM221B, RIMS2, LYPD5,
HYKK, CCDC150, FAR2P1, AP1S3, CYP2B6, FUT3, RSPH10B2, RP11-240B13.2, SPC25, TMEM52B, ST8SIA5, NBPF9, ZNF365, HYPK, IDO2, IZUMO2, GABRB2, PARP15, B3GALT5, HYDIN, BCL2L14, CACNG8, RYR3, SPATA31A7, IRGQ,
OR7E94P, MTND5P19, UPB1, RNF115, RP11-153I24.5, ANKLE1, ASB3, SLC5A5, ZNF714, A2ML1, CCDC27, LDHBP1, AC111200.2, MRPS17P1, ZNF430, AGBL1, CTD-2521M24.4, HTN1, MYLK3, SPIB, GYG2P1, ITIH6, MSANTD1, RP1L1, C5AR2,
CA6, RP11-452N17.1, RP11-390M11.1, RP11-570L14.1, CHST9, RPL39L, HTR1D, SEC14L6, GOLGA6L7, ZFHX4, ELOCP33, VSIG1, AGBL4, ORC6, HERC2P8, MUC17, BMPR1A, HERC2P5, E2F3P2, XPNPEP3, PPP5D1P, ZNF724, ADAM29, AC008072.1, ZNF283

Transcription factor: ZNF382 (zinc finger protein 382)
